Relations of Homo sapiens DDX46 in curated interaction databases, through Pathway Commons

DDX46 interacts with AAR2 (BioGRID) [PMID 28515276]; ABCE1 (BioGRID) [PMID 25659154]; ACE2 (BioGRID) [PMID 36057605]; ACTC1 (BioGRID) [PMID 30890647]; ADARB1 (BioGRID) [PMID 32433965]; AGO1 (BioGRID) [PMID 17932509]; AGO2 (BioGRID) [PMID 17932509]; AKR7L (BioGRID) [PMID 33961781]; ANAPC15 (BioGRID) [PMID 33961781]; ANKRD50 (BioGRID) [PMID 33961781]; ANLN (BioGRID) [PMID 31586073]; APBB1 (BioGRID) [PMID 16055720]; AR (BioGRID) [PMID 35785414]; AURKB (BioGRID) [PMID 31586073]; BAP1 (BioGRID) [PMID 35446349]; BMI1 (IntAct) [PMID 34316702]; BRD4 (BioGRID) [PMID 32416067]; BRD7 (BioGRID) [PMID 30940648]; CCAR1 (BioGRID) [PMID 35831314]; CCDC77 (IntAct/BioGRID) [PMID 30021884]; CD2BP2 (BioGRID) [PMID 28561026]; CDC34 (BioGRID) [PMID 29564676]; CDC5L (BioGRID) [PMID 20467437]; CFAP141 (BioGRID) [PMID 33961781]; CFTR (IntAct) [PMID 36012204].
DDX46 interacts with CHD3 (BioGRID) [PMID 28977666]; CHD4 (BioGRID) [PMID 28977666]; CHERP (BioGRID) [PMID 35831314]; CHMP4B (BioGRID) [PMID 31586073]; CIT (BioGRID) [PMID 31586073]; COL8A1 (BioGRID) [PMID 33961781]; CSNK1A1 (IntAct/BioGRID) [PMID 32707033]; CUL3 (IntAct/BioGRID) [PMID 21145461, 35563538]; CUL7 (BioGRID) [PMID 24711643]; CYCS (BioGRID) [PMID 33961781]; DCAF15 (BioGRID) [PMID 31452512]; DDRGK1 (BioGRID) [PMID 32807901]; DDX23 (BioGRID) [PMID 34079125]; DHX15 (BioGRID) [PMID 35831314]; DHX8 (BioGRID) [PMID 34079125]; DIABLO (BioGRID) [PMID 35831314]; DNAJC8 (BioGRID) [PMID 35831314]; DOT1L (BioGRID) [PMID 35850772]; ECT2 (BioGRID) [PMID 31586073]; EEF1D (BioGRID) [PMID 26344197]; ELAVL1 (BioGRID) [PMID 19322201]; EMC2 (BioGRID) [PMID 27342126]; EP300 (BioGRID) [PMID 33742100]; ERLEC1 (BioGRID) [PMID 33961781]; ESR1 (IntAct/BioGRID) [PMID 31527615].
DDX46 interacts with EXOSC2 (BioGRID) [PMID 35831314]; EXOSC7 (BioGRID) [PMID 35831314]; EZH1 (BioGRID) [PMID 33961781]; FOLR1 (BioGRID) [PMID 34185411]; FOXO1 (BioGRID) [PMID 36964488]; FUOM (IntAct/BioGRID) [PMID 28514442]; GAGE5 (BioGRID) [PMID 33961781]; GEMIN5 (BioGRID) [PMID 22939629]; GNL2 (BioGRID) [PMID 33961781]; GOPC (BioGRID) [PMID 35831314]; H2AJ (BioGRID) [PMID 33961781]; H4C1 (BioGRID) [PMID 30804502]; H4C11 (BioGRID) [PMID 30804502]; H4C12 (BioGRID) [PMID 30804502]; H4C13 (BioGRID) [PMID 30804502]; H4C14 (BioGRID) [PMID 30804502]; H4C15 (BioGRID) [PMID 30804502]; H4C16 (BioGRID) [PMID 30804502]; H4C2 (BioGRID) [PMID 30804502]; H4C3 (BioGRID) [PMID 30804502]; H4C4 (BioGRID) [PMID 30804502]; H4C5 (BioGRID) [PMID 30804502]; H4C6 (BioGRID) [PMID 30804502]; H4C8 (BioGRID) [PMID 30804502]; H4C9 (BioGRID) [PMID 30804502].
DDX46 interacts with HERC2 (BioGRID) [PMID 29511261]; HEY1 (BioGRID) [PMID 27129302]; HIF1AN (IntAct) [PMID 29426014]; HMG20B (BioGRID) [PMID 35831314]; HSD3B2 (IntAct/BioGRID) [PMID 28514442]; HSP90AA1 (BioGRID) [PMID 35831314]; HSP90AB1 (BioGRID) [PMID 35831314]; HSPA1A (BioGRID) [PMID 32687490]; HSPA1B (BioGRID) [PMID 32687490]; HSPA7 (BioGRID) [PMID 32687490]; HSPA8 (BioGRID) [PMID 32687490]; HSPD1 (BioGRID) [PMID 35831314]; HUWE1 (BioGRID) [PMID 25147182]; IFI27L1 (BioGRID) [PMID 33961781]; IFI6 (BioGRID) [PMID 33961781]; INO80B (BioGRID) [PMID 28561026]; JMJD6 (IntAct/BioGRID) [PMID 28514442, 33961781]; JPH3 (BioGRID) [PMID 33961781]; JUN (IntAct) [PMID 25609649]; KIF14 (BioGRID) [PMID 31586073]; KIF20A (BioGRID) [PMID 31586073]; KRTAP19-7 (BioGRID) [PMID 33961781]; LARP7 (BioGRID) [PMID 29845934]; LIMA1 (BioGRID) [PMID 35831314]; LINC01554 (BioGRID) [PMID 30809309].
DDX46 interacts with LINC02910 (BioGRID) [PMID 33961781]; LMNA (BioGRID) [PMID 22412018]; LRRK2 (IntAct) [PMID 31046837]; LUC7L2 (IntAct/BioGRID) [PMID 26186194, 28514442]; MAB21L2 (IntAct/BioGRID) [PMID 30833792]; MAD2L1 (BioGRID) [PMID 33961781]; MALL (BioGRID) [PMID 33961781]; MAPKAPK2 (BioGRID) [PMID 33961781]; MAPT (IntAct) [PMID 35063084]; MEN1 (BioGRID) [PMID 35850772]; METTL14 (IntAct/BioGRID) [PMID 29507755]; MTUS2 (IntAct/BioGRID) [PMID 28514442]; MYCN (BioGRID) [PMID 35013218]; MYO18A (BioGRID) [PMID 26344197]; NAA40 (BioGRID) [PMID 33916271]; NCBP2 (IntAct) [PMID 32960270]; NDN (BioGRID) [PMID 32529326]; NFKB1 (IntAct) [PMID 20195357]; NR2C2 (BioGRID) [PMID 30463901]; NSD2 (BioGRID) [PMID 31248990]; NTRK1 (BioGRID) [PMID 25921289]; NUPR1 (BioGRID) [PMID 32780723]; OBSL1 (BioGRID) [PMID 24711643]; OTX2 (BioGRID) [PMID 33961781]; PCDH7 (BioGRID) [PMID 36762613].
DDX46 interacts with PEA15 (BioGRID) [PMID 33961781]; PHF5A (BioGRID) [PMID 35831314]; PLEKHA4 (BioGRID) [PMID 31091453]; PNLIPRP2 (BioGRID) [PMID 22939629]; POLA1 (BioGRID) [PMID 35831314]; PPIA (BioGRID) [PMID 26344197]; PPP2R2A (BioGRID) [PMID 35831314]; PRC1 (BioGRID) [PMID 31586073]; PRKCB (IntAct/BioGRID) [PMID 31980649]; PRKN (BioGRID) [PMID 35256949, 35509820]; PRPF40A (IntAct/BioGRID) [PMID 16055720, 26186194, 28514442]; PRPF8 (BioGRID) [PMID 28515276]; PSENEN (BioGRID) [PMID 33961781]; PSMB10 (BioGRID) [PMID 35271311]; PSMC2 (BioGRID) [PMID 35831314]; PSMC4 (BioGRID) [PMID 35831314]; PSMD1 (BioGRID) [PMID 35831314]; PTPRR (IntAct/BioGRID) [PMID 31980649]; PUF60 (BioGRID) [PMID 33961781, 35831314]; RAC3 (IntAct) [PMID 20195357]; RAF1 (BioGRID) [PMID 36244648]; RBM17 (BioGRID) [PMID 35831314]; RBM4B (BioGRID) [PMID 33961781]; RC3H1 (BioGRID) [PMID 26170170]; RCHY1 (BioGRID) [PMID 34091597].
DDX46 interacts with RCOR1 (BioGRID) [PMID 26344197]; RICTOR (BioGRID) [PMID 35973513]; RNF113A (BioGRID) [PMID 35819319]; RNPS1 (BioGRID) [PMID 33961781]; RPA1 (BioGRID) [PMID 24332808]; RPA2 (BioGRID) [PMID 24332808]; RPA3 (BioGRID) [PMID 24332808]; RPL35A (BioGRID) [PMID 33961781]; RRP1B (IntAct) [PMID 20926688]; RTN4 (BioGRID) [PMID 26344197]; SERF2 (BioGRID) [PMID 33961781]; SERPINB5 (IntAct/BioGRID) [PMID 26186194, 28514442]; SF3A1 (BioGRID) [PMID 26344197, 35831314]; SF3A2 (IntAct/BioGRID) [PMID 12234937, 17332742, 26344197, 35831314]; SF3A3 (BioGRID) [PMID 22939629, 26344197, 35831314]; SF3B1 (BioGRID) [PMID 35831314]; SF3B2 (BioGRID) [PMID 35831314]; SF3B3 (BioGRID) [PMID 35831314]; SF3B4 (BioGRID) [PMID 35831314]; SF3B5 (BioGRID) [PMID 35831314]; SF3B6 (BioGRID) [PMID 35831314]; SIN3A (BioGRID) [PMID 26344197]; SIRT7 (BioGRID) [PMID 22586326]; SLC7A6 (BioGRID) [PMID 35271311]; SMIM20 (BioGRID) [PMID 22939629].
DDX46 interacts with SMNDC1 (BioGRID) [PMID 35831314]; SNRNP27 (IntAct/BioGRID) [PMID 28514442]; SNRPA1 (BioGRID) [PMID 26186194, 33961781, 35831314]; SNRPB (BioGRID) [PMID 35831314]; SNRPB2 (BioGRID) [PMID 35831314]; SNRPD1 (BioGRID) [PMID 35831314]; SNRPD2 (BioGRID) [PMID 35831314]; SNRPD3 (BioGRID) [PMID 35831314]; SNRPE (IntAct/BioGRID) [PMID 28514442, 33961781, 35831314]; SNW1 (IntAct/BioGRID) [PMID 20467437]; SPCS1 (BioGRID) [PMID 33961781]; SPDL1 (BioGRID) [PMID 30258100]; SRPK1 (IntAct/BioGRID) [PMID 32707033]; SRPK2 (IntAct/BioGRID) [PMID 22365833, 23602568, 26167880, 32707033, 33961781]; SRSF1 (BioGRID) [PMID 35831314]; SRSF11 (BioGRID) [PMID 22939629, 26344197]; SRSF7 (BioGRID) [PMID 33961781]; STIP1 (BioGRID) [PMID 33239621]; SUMO1 (BioGRID) [PMID 33961781]; SWSAP1 (IntAct) [PMID 31665741]; TAF15 (BioGRID) [PMID 29884807]; TAF6 (BioGRID) [PMID 35831314]; TCEA1 (BioGRID) [PMID 17643375]; TCEAL7 (BioGRID) [PMID 33961781]; TIPARP (BioGRID) [PMID 35439318].
DDX46 interacts with TMEM14B (BioGRID) [PMID 33961781]; TMPO (BioGRID) [PMID 28902428]; TP53 (BioGRID) [PMID 32807901]; TP53BP1 (IntAct/BioGRID) [PMID 29656893]; TPM2 (BioGRID) [PMID 22939629]; TPX2 (BioGRID) [PMID 33961781]; TRAP1 (BioGRID) [PMID 35831314]; TRIM25 (BioGRID) [PMID 29117863]; TRIM67 (BioGRID) [PMID 36215168]; TXNIP (BioGRID) [PMID 29378950]; U2AF2 (BioGRID) [PMID 35831314]; U2SURP (BioGRID) [PMID 35831314]; UBE2Q1 (BioGRID) [PMID 35831314]; UBR4 (BioGRID) [PMID 26344197]; UBR5 (BioGRID) [PMID 31365120]; UFL1 (BioGRID) [PMID 32807901]; UQCR11 (BioGRID) [PMID 33961781]; USP53 (BioGRID) [PMID 35654790]; VAPA (BioGRID) [PMID 26344197]; VCL (BIND) [PMID 15163412]; VIRMA (BioGRID) [PMID 29507755]; WASF2 (BioGRID) [PMID 35831314]; WDR5 (BioGRID) [PMID 33022573]; XRCC6 (BioGRID) [PMID 30585729]; ZC3H18 (BioGRID) [PMID 29298432].
DDX46 interacts with ZDHHC5 (IntAct) [PMID 31402609]; ZNF181 (IntAct/BioGRID) [PMID 30021884]; ZRANB1 (BioGRID) [PMID 35944360].
DDX46 is in a complex with ACIN1 (CORUM) [PMID 12226669]; ALYREF (CORUM) [PMID 12226669]; AQR (CORUM) [PMID 12226669]; BCAS2 (CORUM) [PMID 12226669]; BUD13 (IntAct/CORUM) [PMID 12226669, 14681455, 30765414, 31744343]; BUD31 (CORUM) [PMID 12226669]; CACTIN (CORUM) [PMID 12226669]; CD2BP2 (CORUM) [PMID 12226669]; CDC40 (CORUM) [PMID 12226669]; CDC5L (CORUM) [PMID 12226669]; CDK12 (CORUM) [PMID 12226669]; CFAP20 (CORUM) [PMID 12226669]; CHERP (CORUM) [PMID 12234937]; CIRBP (CORUM) [PMID 12226669]; CPSF6 (CORUM) [PMID 12226669]; CRNKL1 (CORUM) [PMID 12226669]; CTNNBL1 (CORUM) [PMID 12226669]; CWC15 (CORUM) [PMID 12226669]; CWC22 (CORUM) [PMID 12226669]; DDX17 (CORUM) [PMID 12226669]; DDX23 (CORUM) [PMID 12226669]; DDX39B (CORUM) [PMID 12226669]; DDX3X (CORUM) [PMID 12226669]; DDX41 (CORUM) [PMID 12226669]; DDX5 (CORUM) [PMID 12226669].
DDX46 is in a complex with DHX15 (CORUM) [PMID 12226669, 12234937]; DHX16 (CORUM) [PMID 12226669]; DHX38 (CORUM) [PMID 12226669]; DHX8 (CORUM) [PMID 12226669]; DHX9 (CORUM) [PMID 12226669]; DNAJC8 (CORUM) [PMID 12226669, 12234937]; EFTUD2 (CORUM) [PMID 12226669]; EIF4A3 (CORUM) [PMID 12226669]; ESS2 (CORUM) [PMID 12226669]; HMG20B (CORUM) [PMID 12234937]; HSPD1 (CORUM) [PMID 12234937]; HTATSF1 (IntAct/CORUM) [PMID 12226669, 14681455, 30765414, 31744343]; IGF2BP3 (CORUM) [PMID 12226669]; IK (CORUM) [PMID 12226669]; ISY1 (CORUM) [PMID 12226669]; LSM2 (CORUM) [PMID 12226669]; LSM3 (CORUM) [PMID 12226669]; LSM4 (CORUM) [PMID 12226669]; LSM6 (CORUM) [PMID 12226669]; LSM7 (CORUM) [PMID 12226669]; LUC7L3 (CORUM) [PMID 12226669]; MAGOH (CORUM) [PMID 12226669]; MFAP1 (CORUM) [PMID 12226669]; MOV10 (CORUM) [PMID 12226669]; MTREX (CORUM) [PMID 12226669].
DDX46 is in a complex with NCBP1 (CORUM) [PMID 12226669]; NCBP2 (CORUM) [PMID 12226669]; NUDT21 (CORUM) [PMID 12226669]; PABPC1 (CORUM) [PMID 12226669]; PAXBP1 (CORUM) [PMID 12226669]; PHF5A (IntAct/CORUM) [PMID 12234937, 14681455, 30765414, 31744343]; PLRG1 (CORUM) [PMID 12226669]; PPIE (CORUM) [PMID 12226669]; PPIH (CORUM) [PMID 12226669]; PPIL1 (CORUM) [PMID 12226669]; PPIL2 (CORUM) [PMID 12226669]; PPIL3 (CORUM) [PMID 12226669]; PPM1G (CORUM) [PMID 12226669]; PPWD1 (CORUM) [PMID 12226669]; PRP4K (CORUM) [PMID 12226669]; PRPF18 (CORUM) [PMID 12226669]; PRPF19 (CORUM) [PMID 12226669]; PRPF3 (CORUM) [PMID 12226669]; PRPF31 (CORUM) [PMID 12226669]; PRPF4 (CORUM) [PMID 12226669]; PRPF40A (CORUM) [PMID 12226669]; PRPF6 (CORUM) [PMID 12226669]; PRPF8 (CORUM) [PMID 12226669]; PUF60 (CORUM) [PMID 12226669, 12234937]; RBM15 (CORUM) [PMID 12226669].
DDX46 is in a complex with RBM17 (CORUM) [PMID 12226669, 12234937]; RBM22 (CORUM) [PMID 12226669]; RBM25 (CORUM) [PMID 12226669]; RBM39 (CORUM) [PMID 12226669]; RBM8A (CORUM) [PMID 12226669]; RBMX2 (IntAct) [PMID 14681455, 30765414, 31744343]; RNPS1 (CORUM) [PMID 12226669]; SART1 (CORUM) [PMID 12226669]; SF1 (CORUM) [PMID 12226669]; SF3A1 (IntAct/CORUM) [PMID 12226669, 12234937, 14681455, 30765414, 31744343]; SF3A2 (IntAct/CORUM) [PMID 12226669, 12234937, 14681455, 30765414, 31744343]; SF3A3 (IntAct/CORUM) [PMID 12226669, 12234937, 14681455, 30765414, 31744343]; SF3B1 (IntAct/CORUM) [PMID 12226669, 12234937, 14681455, 30765414, 31744343]; SF3B2 (IntAct/CORUM) [PMID 12226669, 12234937, 14681455, 30765414, 31744343]; SF3B3 (IntAct/CORUM) [PMID 12226669, 12234937, 14681455, 30765414, 31744343]; SF3B4 (IntAct/CORUM) [PMID 12226669, 12234937, 14681455, 30765414, 31744343]; SF3B5 (IntAct/CORUM) [PMID 12234937, 14681455, 30765414, 31744343]; SF3B6 (IntAct/CORUM) [PMID 12226669, 12234937, 14681455, 30765414, 31744343]; SLU7 (CORUM) [PMID 12226669]; SMNDC1 (CORUM) [PMID 12226669, 12234937]; SMU1 (CORUM) [PMID 12226669]; SNIP1 (IntAct) [PMID 14681455, 30765414, 31744343]; SNRNP200 (CORUM) [PMID 12226669]; SNRNP27 (CORUM) [PMID 12226669]; SNRNP40 (CORUM) [PMID 12226669].
DDX46 is in a complex with SNRNP70 (CORUM) [PMID 12226669]; SNRPA (CORUM) [PMID 12226669]; SNRPA1 (IntAct/CORUM) [PMID 12226669, 12234937, 14681455, 30765414, 31744343]; SNRPB (IntAct/CORUM) [PMID 12226669, 12234937, 14681455, 30765414, 31744343]; SNRPB2 (IntAct/CORUM) [PMID 12226669, 12234937, 14681455, 30765414, 31744343]; SNRPC (CORUM) [PMID 12226669]; SNRPD1 (IntAct/CORUM) [PMID 12226669, 12234937, 14681455, 30765414, 31744343]; SNRPD2 (IntAct/CORUM) [PMID 12226669, 12234937, 14681455, 30765414, 31744343]; SNRPD3 (IntAct/CORUM) [PMID 12226669, 12234937, 14681455, 30765414, 31744343]; SNRPE (IntAct/CORUM) [PMID 12226669, 12234937, 14681455, 30765414, 31744343]; SNRPF (IntAct/CORUM) [PMID 12226669, 12234937, 14681455, 30765414, 31744343]; SNRPG (IntAct/CORUM) [PMID 12226669, 12234937, 14681455, 30765414, 31744343]; SNU13 (CORUM) [PMID 12226669]; SNW1 (CORUM) [PMID 12226669]; SPEN (CORUM) [PMID 12226669]; SRRM1 (CORUM) [PMID 12226669]; SRRM2 (CORUM) [PMID 12226669]; SRRT (CORUM) [PMID 12226669]; SRSF1 (CORUM) [PMID 12226669, 12234937]; SRSF11 (CORUM) [PMID 12226669]; SRSF2 (CORUM) [PMID 12226669]; SRSF3 (CORUM) [PMID 12226669]; SRSF4 (CORUM) [PMID 12226669]; SRSF5 (CORUM) [PMID 12226669]; SRSF6 (CORUM) [PMID 12226669].
DDX46 is in a complex with SRSF7 (CORUM) [PMID 12226669]; SRSF9 (CORUM) [PMID 12226669]; SYF2 (CORUM) [PMID 12226669]; TCERG1 (CORUM) [PMID 12226669]; TFIP11 (CORUM) [PMID 12226669]; THOC1 (CORUM) [PMID 12226669]; THOC2 (CORUM) [PMID 12226669]; THOC3 (CORUM) [PMID 12226669]; THOC5 (CORUM) [PMID 12226669]; THOC6 (CORUM) [PMID 12226669]; THOC7 (CORUM) [PMID 12226669]; TRA2B (CORUM) [PMID 12226669]; TRAP1 (CORUM) [PMID 12234937]; TRIR (CORUM) [PMID 12226669]; TXNL4A (CORUM) [PMID 12226669]; U2AF1 (CORUM) [PMID 12226669, 12234937]; U2AF2 (CORUM) [PMID 12226669, 12234937]; U2SURP (CORUM) [PMID 12226669, 12234937]; USP39 (CORUM) [PMID 12226669]; VIRMA (CORUM) [PMID 12226669]; WBP11 (CORUM) [PMID 12226669]; WTAP (CORUM) [PMID 12226669]; XAB2 (CORUM) [PMID 12226669]; ZNF207 (CORUM) [PMID 12226669].